microRNA set: KREMEN1
Species: Homo sapiens
Database: miEAA, miRTarBase mature

microRNAs (136):
- hsa-miR-4500
- hsa-miR-4530
- hsa-miR-483-5p
- hsa-miR-520e-3p
- hsa-miR-331-3p
- hsa-miR-4662a-5p
- hsa-miR-130b-3p
- hsa-miR-1913
- hsa-miR-520b-3p
- hsa-miR-4279
- hsa-miR-6778-3p
- hsa-miR-519c-3p
- hsa-miR-302e
- hsa-miR-3945
- hsa-miR-8052
- hsa-miR-6845-3p
- hsa-miR-1303
- hsa-miR-145-5p
- hsa-miR-520a-3p
- hsa-miR-922
- hsa-miR-627-3p
- hsa-miR-4757-5p
- hsa-miR-197-3p
- hsa-miR-520d-3p
- hsa-miR-4773
- hsa-let-7a-5p
- hsa-let-7f-5p
- hsa-miR-149-5p
- hsa-miR-122-3p
- hsa-miR-193b-3p
- hsa-miR-6774-5p
- hsa-miR-431-5p
- hsa-miR-3190-5p
- hsa-miR-378a-3p
- hsa-miR-4740-3p
- hsa-miR-372-3p
- hsa-miR-575
- hsa-miR-301a-3p
- hsa-miR-766-5p
- hsa-miR-4476
- hsa-miR-3199
- hsa-miR-4735-5p
- hsa-miR-98-5p
- hsa-miR-301b-3p
- hsa-miR-302d-3p
- hsa-miR-6857-3p
- hsa-miR-6858-3p
- hsa-miR-373-3p
- hsa-miR-128-3p
- hsa-miR-3622b-5p
- hsa-miR-6751-3p
- hsa-miR-6761-5p
- hsa-let-7e-5p
- hsa-miR-6855-3p
- hsa-let-7c-5p
- hsa-miR-4722-5p
- hsa-let-7d-5p
- hsa-miR-519b-3p
- hsa-miR-4645-5p
- hsa-miR-6807-5p
- hsa-miR-3928-3p
- hsa-miR-635
- hsa-miR-30b-5p
- hsa-miR-2681-3p
- hsa-miR-302c-3p
- hsa-miR-216a-3p
- hsa-miR-590-3p
- hsa-miR-6862-5p
- hsa-miR-30c-5p
- hsa-miR-4458
- hsa-miR-3681-3p
- hsa-miR-570-5p
- hsa-miR-4707-3p
- hsa-miR-4295
- hsa-miR-6831-5p
- hsa-miR-3666
- hsa-miR-646
- hsa-miR-4650-3p
- hsa-miR-365a-5p
- hsa-miR-4775
- hsa-miR-6747-3p
- hsa-miR-4435
- hsa-miR-302b-3p
- hsa-miR-3927-3p
- hsa-miR-4673
- hsa-miR-4438
- hsa-miR-6878-3p
- hsa-miR-3136-5p
- hsa-miR-324-3p
- hsa-miR-3140-3p
- hsa-miR-302a-3p
- hsa-miR-1976
- hsa-miR-484
- hsa-miR-193b-5p
- hsa-miR-519a-3p
- hsa-let-7i-5p
- hsa-miR-6876-5p
- hsa-let-7g-5p
- hsa-miR-188-3p
- hsa-miR-6762-3p
- hsa-miR-4722-3p
- hsa-miR-4513
- hsa-miR-6810-3p
- hsa-miR-548ai
- hsa-miR-4663
- hsa-miR-548ba
- hsa-miR-6165
- hsa-miR-5582-5p
- hsa-miR-3149
- hsa-miR-30a-5p
- hsa-miR-454-3p
- hsa-miR-6832-5p
- hsa-miR-4676-5p
- hsa-miR-4732-3p
- hsa-miR-4253
- hsa-miR-665
- hsa-miR-6744-3p
- hsa-miR-411-5p
- hsa-miR-365b-5p
- hsa-miR-30e-5p
- hsa-miR-1199-5p
- hsa-miR-130a-3p
- hsa-miR-4693-3p
- hsa-miR-520c-3p
- hsa-miR-129-5p
- hsa-miR-2467-3p
- hsa-miR-6727-3p
- hsa-let-7b-5p
- hsa-miR-1207-3p
- hsa-miR-7151-3p
- hsa-miR-532-3p
- hsa-miR-4439
- hsa-miR-30d-5p
- hsa-miR-3915
- hsa-miR-548ag
- hsa-miR-6801-3p
